Organism: Homo sapiens
Source: ChEA3 tissue library, endocrine glands
Content: genes co-expressed with the factor in samples of this tissue

Co-expressed genes (300):
UBTD2, LIMA1, MPP3, MAPK6, DUSP3, PLEKHA8, ADORA2B, PATL1, LRRC8E, PRNP, SPAG1, TP53TG5, AC093616.4, GPR176, MAFG, PMAIP1, SQSTM1, ABHD5, PPTC7, ZNF670, FAM168B, CCNT1, STX3, ZNF281, MED1,
DNMT3B, SERTAD2, ZFP91, CBX4, ANKRD50, SLAIN2, ZBTB6, MID1, NAP1L4P1, KDSR, NGF, PLEKHF2, FKBP15, SRFBP1, NIPA1, ENTPD7, FEM1C, ZSWIM4, MCTP1, PALM2AKAP2, MMGT1, RFK, FASTKD5, BACH1, RP11-529K1.3,
SLC35A2, CTD-2083E4.5, NR1D2, ETF1, KCTD5, FGF2, PPP3R1, ZBTB26, RP3-468K18.6, DKK1, SLC49A4, KITLG, RP5-1049G16.4, SH2D5, EPG5, CORO1C, TNFSF9, USP12, DRC2, LYSMD3, PI4K2A, SLC38A2, MAPRE1, TOR1B, AC133644.3,
RMND5A, RP11-618P13.1, PPP2CA, IL12A, SMCR8, ELK1, ZNF280A, RP11-59E19.3, TXLNG, CEP295NL, TRIML1, HNRNPA3P9, HIVEP1, FOXO3B, ZBTB43, TENT4A, SPRTN, SIX4, ELOVL4, TNFRSF12A, PTPRR, PRDM10, ACTR5, RAB7A, SYS1,
CPEB2, CLTC, FOXJ3, EPHB2, RP11-78F17.3, KPNA4, RND3, ULBP2, RP11-95M15.2, TNRC18P1, ST13P12, TSC22D2, SCYL2, DEPDC7, PPP2R2A, RELL2, RCOR1, COLEC10, RP11-635N19.2, ATP13A3, URB2, MTMR1, TAF4, ZNF296, NCOA3,
RAB3B, GNA13, HNRNPK, CRY1, CLDND1, USP36, OSER1, SETP6, PPAN-P2RY11, ARL14EPL, YTHDF1, ZNF800, RBM12, RP11-193H5.2, CDK5R1, ADAM9, SP4, MTF1, RRAGC, PTBP3, TRMT61A, NXT2, RP11-18B3.2, MMP3, SLC38A1,
KLHL21, GABRQ, ITPRIP, ZBTB9, RNF103, GOLGA2P11, FOXD1, NXT1, OXSR1, CTD-2102P23.1, AC139712.2, IL24, SLCO4A1, CTD-2287O16.3, ZSWIM6, CASP3, ARMCX5, LINC00431, CTD-2010I16.1, GMEB2, NFIL3, RNF103-CHMP3, TRIM37, PLAGL2, AGPAT5,
BMI1, TMED7-TICAM2, SLC9A6, C1GALT1, NAA11, COX5BP2, ARSJ, LUZP1, RP11-603B24.2, NR1D1, SERPINB7, PLPP4, EPHA2, ADNP2, MEX3B, RP11-294C11.7, RP11-536L3.4, IL13RA2, OR4Q1P, C11orf87, LONRF2P1, MTRR, AC068491.3, DMRTA1, LITAF,
IQCJ-SCHIP1, OSBPL8, MAFK, UBE2Z, PYDC2, RP11-299H22.4, PPP4R4, TIPARP, NLRP10, RBM27, TMEM185B, CEBPB, ADAM20P3, SMIM13, TIMP2, RP11-299H22.3, RPSAP52, MAP3K9, CUL2, FRMD6, PPP1R15B, H1-6, CHD1, RP11-294C11.8, NPFFR2,
PRPF40A, AC002075.3, GBE1, LRRC40, MFAP3, ZNF787, TARDBPP1, RPS3P2, PYGO1, CBX5P1, ALOXE3, AMOTL2, SNX19P2, PSG9, GNPDA1, AC091813.2, RP11-697E23.1, IL20, OR4H6P, SLC3A2, RELB, TRIO, LSM14B, PIP4P1, FNIP1,
PLCZ1, VPS18, AC009303.3, OR11J2P, CWC22, SINHCAF, HAUS6P2, ANO3, ZNF473, B3GNT5, TPBG, SLC35F2, CEP72, RP11-341G5.2, HUS1, AC073109.2, CBL, AC171558.3, CELF1, POTEM, RPL18AP3, RPRD1B, MAGEB1, ANKRD33B, HIF1A,
VAC14, RP11-235P11.1, POU5F1P5, SGCZ, UBE2E1, OR11J5P, BLZF1, ZNF263, OCLM, M6PR, LRRC59, DDX21, DOHH, RP11-397P13.6, LHX1, NKRF, GULP1, ZBTB33, RP11-294C11.3, CCDC93, RNF175, MYEOV, BBS12, LVRN, AC171558.2

Transcription factor: TIGD2 (tigger transposable element derived 2)
